Organism: Homo sapiens
Source: Harmonizome dataset HMDB Metabolites of Enzymes
Set type: metabolite
Association: protein-metabolite associations by manual literature curation
Measurement: association by literature curation

Genes (34):
- APOA1 (apolipoprotein A1)
- APOA4 (apolipoprotein A4)
- APOA5 (apolipoprotein A5)
- APOB (apolipoprotein B)
- APOC3 (apolipoprotein C3)
- APOE (apolipoprotein E)
- CD36 (CD36 molecule (CD36 blood group))
- CEL (carboxyl ester lipase)
- CES1 (carboxylesterase 1)
- CETP (cholesteryl ester transfer protein)
- CPT1A (carnitine palmitoyltransferase 1A)
- CPT1B (carnitine palmitoyltransferase 1B)
- CPT2 (carnitine palmitoyltransferase 2)
- DGAT1 (diacylglycerol O-acyltransferase 1)
- DGAT2 (diacylglycerol O-acyltransferase 2)
- LIPA (lipase A, lysosomal acid type)
- LIPC (lipase C, hepatic type)
- LIPE (lipase E, hormone sensitive type)
- LIPF (lipase F, gastric type)
- LIPG (lipase G, endothelial type)
- LPL (lipoprotein lipase)
- MGLL (monoglyceride lipase)
- MOGAT1 (monoacylglycerol O-acyltransferase 1)
- MOGAT2 (monoacylglycerol O-acyltransferase 2)
- MOGAT3 (monoacylglycerol O-acyltransferase 3)
- MTTP (microsomal triglyceride transfer protein)
- P4HB (prolyl 4-hydroxylase subunit beta)
- PLB1 (phospholipase B1)
- PNLIP (pancreatic lipase)
- PNLIPRP1 (pancreatic lipase related protein 1)
- PNLIPRP2 (pancreatic lipase related protein 2 (gene/pseudogene))
- PNPLA3 (patatin like domain 3, 1-acylglycerol-3-phosphate O-acyltransferase)
- PNPLA4 (patatin like domain 4, phospholipase and triacylglycerol lipase)
- SLC27A1 (solute carrier family 27 member 1)

Set: TG(20:3(5Z,8Z,11Z)/16:1(9Z)/18:3(9Z,12Z,15Z))
Link: http://www.hmdb.ca/metabolites/HMDB51024
